Organism: Homo sapiens
Source: Enrichr library Jensen COMPARTMENTS
Set type: proteins located in a subcellular compartment
Resource: http://compartments.jensenlab.org/

Genes (71):
C1D, MAPK7, POLR2A, MTREX, RTF1, RACK1, DOT1L, TENT4A, PECR, ATOH7, SETD1A, DDX21, NRG1, ZCCHC7, WDR82, ZNF415, MAP3K9, SRRT, EXOSC6, EIF1, SSU72, POLR2J, PCF11, SETD2, ISL1,
ADAM17, ANK3, SLC1A1, EPHB1, PABPC1, OPA3, ORC5, ZNF512, CDK9, PYCR1, MREG, RALY, NDUFA6, ADAM10, CMTM8, RPL9, SUPT6H, GOLM2, RAB11FIP1, SEMA5A, LAP3, ADRB3, KCNA3, GPD1L, SLC9A9,
PPARGC1B, UQCRC1, C1QBP, SUPT5H, HNRNPC, DICER1, JAG2, CCNK, NRDC, POLR2G, EXOSC10, EXOSC4, CPSF3, PKNOX2, SERINC2, SH3BP5, DIS3, VTCN1, PCNX1, CETN3, POLR2C

Set: Nrd1 complex
